Organism: Mus musculus
Source: MSigDB 2026.2.Mm, GO biological process

Members (9):
Rprd1a, Ppp1ca, Rprd1b, Ppp1r10, Wdr82, Cdk7, Sub1, Tox4, Cdk11b

Gene list: GOBP_PROMOTER_CLEARANCE_DURING_DNA_TEMPLATED_TRANSCRIPTION
promoter clearance during DNA-templated transcription
Exact source: GO:0001109
